regulation of systemic arterial blood pressure by circulatory renin-angiotensin (GO:0001991)
Homo sapiens, miEAA, GO Annotations indirect mature

microRNAs (11):
- hsa-miR-378j
- hsa-miR-124-3p
- hsa-miR-148b-3p
- hsa-miR-1299
- hsa-miR-4782-5p
- hsa-miR-1468-3p
- hsa-miR-548p
- hsa-miR-6839-5p
- hsa-miR-516b-5p
- hsa-miR-5706
- hsa-miR-142-3p
